# Carcinoma, Hepatocellular

Organism: Homo sapiens
Source: miEAA, HMDD precursor

microRNAs (390):
hsa-mir-146a, hsa-mir-15b, hsa-mir-4458, hsa-mir-190a, hsa-mir-943, hsa-mir-18b, hsa-mir-208a, hsa-let-7a-5p, hsa-mir-132, hsa-mir-146b, hsa-mir-450a-1, hsa-mir-338, hsa-mir-325, hsa-mir-216b, hsa-mir-449a, hsa-mir-526a-2, hsa-mir-129-1, hsa-mir-330, hsa-mir-320c-1, hsa-mir-576, hsa-mir-210, hsa-mir-342, hsa-mir-206, hsa-mir-149, hsa-mir-27b,
hsa-mir-17, hsa-let-7b, hsa-mir-527, hsa-mir-764, hsa-mir-124-2, hsa-mir-148a, hsa-mir-766, hsa-mir-125a, hsa-mir-1236, hsa-mir-128-2, hsa-mir-501, hsa-mir-490, hsa-mir-101-2, hsa-mir-650, hsa-mir-381, hsa-mir-1303, hsa-mir-493, hsa-mir-93, hsa-mir-324, hsa-mir-761, hsa-mir-7-3, hsa-mir-378a, hsa-mir-575, hsa-mir-188, hsa-mir-145,
hsa-mir-215, hsa-mir-450a-2, hsa-mir-211, hsa-mir-638, hsa-mir-504, hsa-mir-625, hsa-mir-133b, hsa-mir-320a, hsa-mir-216a, hsa-mir-320d-1, hsa-mir-876, hsa-mir-365a, hsa-mir-760, hsa-mir-28, hsa-mir-302c, hsa-mir-542, hsa-mir-3178, hsa-mir-877, hsa-mir-602, hsa-mir-135a-2, hsa-mir-140, hsa-mir-657, hsa-mir-224, hsa-mir-26a-1, hsa-mir-655,
hsa-mir-101-1, hsa-mir-1275, hsa-mir-371a, hsa-mir-212, hsa-mir-1228, hsa-mir-107, hsa-mir-34a, hsa-mir-517c, hsa-mir-181b-1, hsa-mir-124-3, hsa-mir-204, hsa-mir-23b, hsa-mir-1468, hsa-mir-187, hsa-mir-557, hsa-mir-32, hsa-mir-7-2, hsa-mir-3127, hsa-mir-202, hsa-mir-320b-1, hsa-mir-320c-2, hsa-mir-885, hsa-mir-1234, hsa-mir-144, hsa-mir-651,
hsa-mir-3664, hsa-mir-320b-2, hsa-mir-574, hsa-mir-423, hsa-mir-340, hsa-mir-1306, hsa-mir-198, hsa-mir-512-1, hsa-mir-431, hsa-mir-154, hsa-mir-492, hsa-mir-22, hsa-mir-103a-2, hsa-let-7f-5p, hsa-mir-19b-1, hsa-mir-520c, hsa-mir-629, hsa-let-7a-1, hsa-mir-100, hsa-mir-610, hsa-mir-222, hsa-mir-940, hsa-let-7i, hsa-mir-30d, hsa-mir-302b,
hsa-mir-34c, hsa-mir-571, hsa-mir-218-2, hsa-mir-767, hsa-mir-518b, hsa-mir-3117, hsa-mir-615, hsa-mir-361, hsa-mir-23c, hsa-mir-509-1, hsa-mir-181c, hsa-mir-214, hsa-mir-522, hsa-mir-320e, hsa-mir-217, hsa-mir-520e, hsa-mir-935, hsa-mir-152, hsa-mir-483, hsa-mir-125b-2, hsa-mir-663a, hsa-mir-511, hsa-mir-27a, hsa-mir-486-1, hsa-mir-345,
hsa-mir-99a, hsa-mir-499b, hsa-mir-411, hsa-mir-182, hsa-mir-95, hsa-mir-151a, hsa-mir-3131, hsa-mir-550a-3, hsa-mir-499a, hsa-mir-143, hsa-mir-500b, hsa-mir-612, hsa-mir-520d, hsa-mir-363, hsa-mir-429, hsa-mir-346, hsa-mir-595, hsa-mir-30a, hsa-mir-1260b, hsa-mir-105-2, hsa-mir-519d, hsa-mir-193b, hsa-mir-33b, hsa-mir-455, hsa-mir-328,
hsa-mir-19a, hsa-mir-20b, hsa-mir-218-1, hsa-mir-1296, hsa-mir-432, hsa-mir-138-1, hsa-mir-379, hsa-mir-517a, hsa-mir-300, hsa-mir-550a-2, hsa-mir-922, hsa-mir-451a, hsa-mir-570, hsa-mir-1269a, hsa-mir-1180, hsa-mir-484, hsa-mir-203a, hsa-mir-1287, hsa-mir-608, hsa-mir-185, hsa-mir-519e, hsa-mir-199a-2, hsa-mir-497, hsa-mir-122, hsa-mir-1207,
hsa-let-7f-2, hsa-mir-199b, hsa-mir-208b, hsa-mir-135a-1, hsa-mir-494, hsa-mir-103a-1, hsa-mir-126, hsa-mir-1301, hsa-mir-127, hsa-mir-323b, hsa-mir-505, hsa-mir-31, hsa-mir-452, hsa-let-7e, hsa-mir-106a, hsa-mir-142, hsa-mir-433, hsa-mir-195, hsa-mir-3651, hsa-mir-106b, hsa-mir-376a-2, hsa-mir-7-1, hsa-mir-30b, hsa-mir-532, hsa-mir-3126,
hsa-mir-374a, hsa-mir-125b-1, hsa-mir-718, hsa-mir-448, hsa-mir-489, hsa-mir-200b, hsa-mir-192, hsa-mir-520g, hsa-mir-1231, hsa-mir-425, hsa-mir-92b, hsa-mir-1224, hsa-mir-130a, hsa-mir-10a, hsa-mir-512-2, hsa-mir-155, hsa-mir-30e, hsa-mir-191, hsa-mir-197, hsa-mir-29b-1, hsa-mir-299, hsa-mir-372, hsa-mir-384, hsa-mir-675, hsa-mir-2110,
hsa-mir-409, hsa-mir-24-1, hsa-mir-25, hsa-mir-2116, hsa-mir-424, hsa-mir-367, hsa-mir-491, hsa-mir-223, hsa-mir-548l, hsa-mir-335, hsa-mir-449b, hsa-mir-298, hsa-mir-370, hsa-mir-502, hsa-mir-105-1, hsa-mir-20a, hsa-mir-7706, hsa-mir-21, hsa-mir-136, hsa-mir-369, hsa-mir-196a-1, hsa-mir-450b, hsa-mir-498, hsa-mir-301a, hsa-mir-645,
hsa-mir-30c-2, hsa-mir-26a-2, hsa-mir-24-2, hsa-mir-589, hsa-mir-190b, hsa-mir-942, hsa-mir-410, hsa-mir-199a-1, hsa-mir-1297, hsa-mir-1-1, hsa-let-7d, hsa-mir-1290, hsa-mir-1246, hsa-mir-30c-1, hsa-mir-135b, hsa-mir-181b-2, hsa-mir-92a-2, hsa-mir-421, hsa-mir-616, hsa-mir-377, hsa-mir-134, hsa-mir-16-1, hsa-mir-128-1, hsa-let-7c, hsa-mir-124-1,
hsa-mir-646, hsa-mir-34b, hsa-mir-362, hsa-mir-526b, hsa-mir-525, hsa-mir-183, hsa-mir-205, hsa-mir-573, hsa-mir-582, hsa-mir-33a, hsa-mir-1202, hsa-mir-604, hsa-mir-3144, hsa-let-7a-3, hsa-mir-326, hsa-mir-200a, hsa-mir-139, hsa-mir-29c, hsa-mir-302d, hsa-mir-331, hsa-mir-221, hsa-mir-92a-1, hsa-mir-503, hsa-mir-373, hsa-mir-4270,
hsa-mir-181d, hsa-mir-665, hsa-mir-15a, hsa-mir-581, hsa-mir-141, hsa-mir-513c, hsa-mir-744, hsa-mir-539, hsa-mir-138-2, hsa-mir-130b, hsa-mir-637, hsa-mir-10b, hsa-mir-622, hsa-mir-18a, hsa-mir-520a, hsa-mir-592, hsa-mir-590, hsa-mir-200c, hsa-mir-184, hsa-mir-98, hsa-let-7a-2, hsa-mir-500a, hsa-mir-99b, hsa-mir-16-2, hsa-mir-1299,
hsa-mir-939, hsa-mir-150, hsa-mir-630, hsa-mir-636, hsa-let-7g, hsa-mir-671, hsa-mir-23a, hsa-mir-1271, hsa-mir-181a-2, hsa-mir-518e, hsa-mir-196a-2, hsa-mir-186, hsa-mir-148b, hsa-mir-365b, hsa-mir-96, hsa-mir-193a, hsa-mir-29b-2, hsa-mir-376a-1, hsa-mir-613, hsa-mir-19b-2, hsa-mir-506, hsa-mir-1249, hsa-mir-26b, hsa-mir-296, hsa-mir-1-2,
hsa-mir-765, hsa-mir-526a-1, hsa-mir-520b, hsa-mir-508, hsa-mir-29a, hsa-mir-422a, hsa-mir-129-2, hsa-mir-147a, hsa-mir-708, hsa-mir-485, hsa-mir-375, hsa-mir-137, hsa-let-7f-1, hsa-mir-888, hsa-mir-550a-1
